Organism: Caenorhabditis elegans
Source: WormEnrichr library GO Cellular Component GeneRIF
Set type: genes linked to the term through PubMed papers that mention both

Genes (10):
- brd-1 (BRCA1-associated RING domain protein 1)
- fcd-2 (FANCD2)
- polq-1 (DNA polymerase theta)
- smc-5 (Structural maintenance of chromosomes protein 5)
- smc-6 (Structural maintenance of chromosomes protein 6 homolog smc-6)
- ubxn-3 (UBX domain-containing protein 3)
- nono-1 (NOPS domain-containing protein;RRM domain-containing protein)
- dog-1 (Helicase ATP-binding domain-containing protein)
- brc-1 (Breast cancer type 1 susceptibility protein homolog;RING-type E3 ubiquitin transferase BRCA1)
- cdt-1 (CDT1 Geminin-binding domain-containing protein)

Gene list: replication fork (GO:0005657)
